Set: spermatic cord torsion
Species: Homo sapiens
Database: Harmonizome dataset DISEASES Text-mining Gene-Disease Association Evidence Scores
Set type: disease
Association: gene-disease associations from automated text-mining of biomedical literature
Measurement: association by text-mining

Genes (60):
CAT, SOD2, NOS3, GPX4, GPX5, GPX1, SCUBE1, MAMLD1, DNTT, UCHL5, CATSPER1, INSL3, CIRBP, TBPL1, MPO, SLC6A7, TRDN, CREM, ZFY, FLOT1, TNC, BMP1, APAF1, CAST, ATF2,
BAX, OR6B2, CASP3, ECI1, PIK3C2A, HMOX1, EDA, OR10R2, NOVA2, PRDX6, NLE1, CAPN2, JUN, SRY, TNF, SELE, MAPK3, CRP, C1R, SGK1, NR5A1, PPARD, CYLD, HAND2, ADORA2A,
AMH, GSR, ICAM1, MAPK8, MAPK1, C1S, GJB6, ALB, PGK1, FLT1
